spa
Homo sapiens, Harmonizome dataset GeneRIF Biological Term Annotations

Set type: biological term
Association: gene-biological term associations from literature-supported statements describing functions of genes
Measurement: association by literature curation

Genes (32):
- IL23A (interleukin 23 subunit alpha)
- SFTPA1 (surfactant protein A1)
- SFTPA2 (surfactant protein A2)
- ALDH1A1 (aldehyde dehydrogenase 1 family member A1)
- CD163 (CD163 molecule)
- ESRRA (estrogen related receptor alpha)
- SUV39H2 (SUV39H2 histone lysine methyltransferase)
- LEP (leptin)
- MYO18A (myosin XVIIIA)
- MFAP4 (microfibril associated protein 4)
- PRKACA (protein kinase cAMP-activated catalytic subunit alpha)
- IL12B (interleukin 12B)
- HSPD1 (heat shock protein family D (Hsp60) member 1)
- MAPK3 (mitogen-activated protein kinase 3)
- IL17A (interleukin 17A)
- NCOA2 (nuclear receptor coactivator 2)
- LBP (lipopolysaccharide binding protein)
- DEFB103B (defensin beta 103B)
- LY96 (lymphocyte antigen 96)
- PRDX6 (peroxiredoxin 6)
- SUV39H1 (SUV39H1 histone lysine methyltransferase)
- TLR4 (toll like receptor 4)
- ADIPOQ (adiponectin, C1Q and collagen domain containing)
- MAPK1 (mitogen-activated protein kinase 1)
- CKAP4 (cytoskeleton associated protein 4)
- NKX2-1 (NK2 homeobox 1)
- SFTPB (surfactant protein B)
- TLR2 (toll like receptor 2)
- IL21 (interleukin 21)
- CD14 (CD14 molecule)
- CTSS (cathepsin S)
- SFTPD (surfactant protein D)
